Orthotospovirus tomatomaculae: curated Gene Ontology annotations
Source: UniProt-GOA
Evidence codes: ISS sequence or structural similarity

host cell Golgi membrane (cellular component, GO:0044178)
- GP (Envelopment polyprotein): located in, ISS

host cell endoplasmic reticulum membrane (cellular component, GO:0044167)
- GP: located in, ISS

virion membrane (cellular component, GO:0055036)
- GP: located in, ISS
